# HP_ABNORMAL_HIP_JOINT_MORPHOLOGY

Organism: Homo sapiens
Source: MSigDB 2026.2.Hs, Human Phenotype Ontology

Abnormal hip joint morphology. An abnormality of the hip joint. [https://orcid.org/0000-0002-0736-9199]

Members (396):
FANCF, RMRP, CTCF, ATP6V1A, BRCA1, UBA2, GARS1, AFF4, ERI1, IARS2, NODAL, PLOD1, STAT4, ZNF469, BRD4, DYNLT2B, DLL1, PIGB, LARGE1, UBE2T, SNRPB, SLC6A9, BNIP1, SEC31A, FGFR1,
ROR2, KIAA0753, CPAP, CHST3, KLHL41, WDR83OS, FLNB, SMC3, AARS1, DYNC2H1, KIAA0586, MYL1, ZIC3, EXOSC3, NGLY1, RBMX, COL25A1, NSDHL, FGFR3, GLB1, EIF2AK3, HDAC8, CTBP1, LAMA5, TNNT3,
RYR1, SMAD3, LTBP1, TGFBR2, GPC3, UBA1, TBX15, EVC2, FBLN1, COL6A1, FIG4, AKT1, SLC12A2, DSTYK, STIL, UBE3B, FANCM, FGF8, AEBP1, PAM16, TSHZ3, TRAPPC12, LONP1, ARSK, PYCR2,
MAD2L2, DYM, POLR3B, TRPV4, ATP6V0A2, LGI4, CHRNG, SPEG, SHH, SCN4A, WNT7A, TMEM67, RNU5B-1, FANCB, RECQL4, GLI2, GET4, FANCE, COL5A2, NRCAM, WDR19, PTPN22, TOR1A, SELENON, TELO2,
DISP1, YWHAE, ITGA7, ZNF407, ZBTB20, MKKS, MYO18B, KIF22, AP3B1, FANCI, BICD2, LMOD3, USP9X, COL6A2, AP4E1, IPO8, DPYSL5, INPPL1, IFT52, HS2ST1, ERLIN2, ERGIC1, VAC14, COG1, ZC4H2,
FANCC, SMC1A, CD247, COX8A, SIX3, CCN2, SCYL2, CFL2, SOX9, GLI3, PHLDB1, ERCC8, NSD1, NALCN, FEM1B, OCRL, OBSL1, HNRNPH1, PALB2, GLRA1, COLEC10, LMNB2, SPARC, HACE1, PIEZO2,
EXT1, RAB33B, DST, TGFB2, EXTL3, AP4S1, ATP6V1E1, FBN2, IL2RA, FILIP1, HSPG2, DNAJC21, HDAC4, DVL3, PTPN2, OSGEP, SMARCAL1, SLC6A5, COMP, CD96, AP4B1, CHD4, MYL11, DVL1, PRDM5,
RINT1, COL27A1, F8, PLCH1, ERCC4, CSGALNACT1, TCTN3, BRIP1, PIGL, COL9A3, FOXH1, FAT4, SLC26A2, ALG9, FHL1, PYCR1, B3GAT3, TBX4, TTN, STAG2, OSTM1, GORAB, EXT2, FZD2, FGFRL1,
CRIPTO, SF3B4, GEMIN4, THOC2, RAD51, ARNT2, TONSL, EBF3, TRIP11, ZMPSTE24, PUF60, UNC80, CANT1, LRP1, CUL7, GNPAT, GLRB, ELN, DOT1L, HOXA11, THRA, ZIC2, DDR2, AHDC1, GNPNAT1,
SLC35A2, PIGY, FLNA, SIX1, FANCG, KAT6B, CCN6, ABCC9, PI4KA, ANKRD55, XRCC2, COL3A1, IL2RB, NSD2, MAU2, POLR1A, MMP2, ECEL1, SLX4, COL10A1, MATN3, RBM8A, PPIB, TRIM8, RMP64,
DHODH, BICRA, TFE3, COL6A3, ALDH3A2, WNT5A, NKX3-2, NFIX, NFATC2, CEP85L, MYH8, PPP2R5D, DHCR7, DONSON, MED16, HYAL1, COL1A2, RYR3, SERPINF1, VPS33B, GDF5, SLC35D1, CLCN3, EYA1, UFSP2,
PTH1R, DYNC2I1, CDON, POMT1, COLEC11, LRP4, MACF1, SKOR2, TNNT1, EFEMP2, NANS, ALDH18A1, TGIF1, CRTAP, POMT2, CEP120, FKRP, FAAP100, RAD21, KDM6A, BIN1, KANSL1, CHRM3, PTCH1, RFWD3,
FANCA, SMO, MBTPS2, COL1A1, MCTP2, RAB23, HK1, GUSB, COL2A1, FUT8, RNU4ATAC, RUNX2, TRIM33, PORCN, NEB, CLTCL1, COL5A1, NAA10, BRCA2, CCDC8, GNB2, CRNKL1, SLC2A10, APC, FBXO22,
KMT2D, HPRT1, PPFIA3, EVC, SIL1, ATAD1, CPLX1, EXOC6B, SLC10A7, GJA1, CSPP1, GPX4, GAS1, RPS15A, FLI1, C12orf57, VIPAS39, MUSK, GPC4, BGN, MASP1, IL6ST, FKBP10, FGFR2, B3GALT6,
APC2, VPS33A, MYL2, HACD1, SMOC1, SLC35A3, XYLT1, TPM3, AP4M1, MAP3K20, PTRH2, PAFAH1B1, MAP3K7, WDR35, FBLN5, LMNA, EIF4A3, TIMM22, PIGA, COL12A1, MYH3, FBN1, SHROOM4, FANCD2, GMPPB,
LETM1, ERCC1, NIPBL, GNPTAB, ARSB, AFF3, IFIH1, ATR, KDM6B, FANCL, TPM2, TBCD, ACTA1, PNPT1, EBP, GPHN, UNC13A, GSC, CCDC47, ATP7A, RAD51C

Exact source: HP:0001384
